Organism: Homo sapiens
Source: Harmonizome dataset Biocarta Pathways
Set type: pathway
Association: protein-pathway associations from curated pathways
Measurement: association by literature curation

Genes (30):
- NFATC1 (nuclear factor of activated T cells 1)
- MAPK1 (mitogen-activated protein kinase 1)
- PIK3C2G (phosphatidylinositol-4-phosphate 3-kinase catalytic subunit type 2 gamma)
- RAF1 (Raf-1 proto-oncogene, serine/threonine kinase)
- GNGT1 (G protein subunit gamma transducin 1)
- CAMK2B (calcium/calmodulin dependent protein kinase II beta)
- MAP2K1 (mitogen-activated protein kinase kinase 1)
- GNA15 (G protein subunit alpha 15)
- PPP3CC (protein phosphatase 3 catalytic subunit gamma)
- PAK1 (p21 (RAC1) activated kinase 1)
- PPP3CB (protein phosphatase 3 catalytic subunit beta)
- HRAS (HRas proto-oncogene, GTPase)
- RELA (RELA proto-oncogene, NF-kB subunit)
- CAMKK2 (calcium/calmodulin dependent protein kinase kinase 2)
- PRKCB (protein kinase C beta)
- PRKCA (protein kinase C alpha)
- MAPK14 (mitogen-activated protein kinase 14)
- PPP3CA (protein phosphatase 3 catalytic subunit alpha)
- MAPK3 (mitogen-activated protein kinase 3)
- NFKBIA (NFKB inhibitor alpha)
- NCF2 (neutrophil cytosolic factor 2)
- GNB1 (G protein subunit beta 1)
- CAMKK1 (calcium/calmodulin dependent protein kinase kinase 1)
- MAP2K3 (mitogen-activated protein kinase kinase 3)
- ELK1 (ETS transcription factor ELK1)
- PLCB1 (phospholipase C beta 1)
- MAP2K2 (mitogen-activated protein kinase kinase 2)
- RAC1 (Rac family small GTPase 1)
- FPR1 (formyl peptide receptor 1)
- MAP2K6 (mitogen-activated protein kinase kinase 6)

Gene list: fmlp induced chemokine gene expression in hmc-1 cells
Link: http://cgap.nci.nih.gov/Pathways/BioCarta/h_fMLPpathway
